Bothrops atrox: curated Gene Ontology annotations
Source: UniProt-GOA
Evidence codes: EXP inferred from experiment; IDA direct assay; IMP mutant phenotype; ISS sequence or structural similarity; TAS traceable author statement

apoptotic process (biological process, GO:0006915)
- P0CC17 (L-amino-acid oxidase): involved in, IDA PMID:21300133

defense response to Gram-negative bacterium (biological process, GO:0050829)
- P0CC17: involved in, IDA PMID:21300133

defense response to Gram-positive bacterium (biological process, GO:0050830)
- P0CC17: involved in, IDA PMID:21300133

killing of cells of another organism (biological process, GO:0031640)
- P85420 (Snake venom metalloproteinase atroxlysin-I): involved in, IDA in interaction with taxon 10090 PMID:20102699

venom-mediated dermonecrosis in another organism (biological process, GO:0141123)
- P85420: involved in, IDA PMID:28767072

venom-mediated disruption of extracellular matrix in another organism (biological process, GO:0044523)
- A0A0K2JNB8 (Snake venom metalloproteinase): involved in, IDA (part of venom-mediated hemorrhage) PMID:28767072; involved in, IDA PMID:32024243
- P85420: involved in, IDA PMID:32024243; involved in, IDA (part of venom-mediated dermonecrosis in another organism) PMID:28767072; involved in, IDA (part of venom-mediated hemorrhage) PMID:28767072
- A0A2H4Z8F4 (Hyaluronidase-Ba): involved in, IDA PMID:30946947

venom-mediated edema (biological process, GO:0044398)
- A0A0K2JNB8: involved in, IDA PMID:32024243
- P85420: involved in, IDA PMID:32024243

venom-mediated fibrinolysis (biological process, GO:0044484)
- A0A0K2JNB8: involved in, IDA PMID:26276061
- P85420: involved in, IDA PMID:20102699

venom-mediated hemorrhage (biological process, GO:0044358)
- A0A0K2JNB8: involved in, IDA PMID:26276061; involved in, IDA PMID:28767072
- P85420: involved in, IDA PMID:28767072; involved in, IDA PMID:20102699; involved in, IDA in interaction with taxon 10090 PMID:26723171

venom-mediated platelet aggregation (biological process, GO:0044478)
- P0CC17: involved in, IDA PMID:18804547

venom-mediated suppression of platelet aggregation (biological process, GO:0044477)
- A0A0K2JNB8: involved in, IDA PMID:26276061

L-amino-acid oxidase activity (molecular function, GO:0001716)
- P0CC17: enables, IDA PMID:18804547

L-phenylalaine oxidase activity (molecular function, GO:0106329)
- P0CC17: enables, EXP PMID:18804547

calcium ion binding (molecular function, GO:0005509)
- P85420: enables, IDA PMID:20102699

hyalurononglucosaminidase activity (molecular function, GO:0004415)
- A0A2H4Z8F4: enables, IDA (has input hyaluronate) PMID:30946947

magnesium ion binding (molecular function, GO:0000287)
- P85420: enables, IDA PMID:20102699

metalloendopeptidase activity (molecular function, GO:0004222)
- A0A0K2JNB8: enables, IDA PMID:28767072; enables, TAS PMID:26276061

metallopeptidase activity (molecular function, GO:0008237)
- P85420: enables, IMP PMID:20102699

toxin activity (molecular function, GO:0090729)
- P85420: enables, IDA in interaction with taxon 10090 PMID:20102699

zinc ion binding (molecular function, GO:0008270)
- P85420: enables, IDA PMID:20102699

extracellular region (cellular component, GO:0005576)
- A0A0K2JNB8: located in, IDA PMID:26276061; located in, IDA PMID:28767072
- P18618 (Disintegrin batroxostatin): located in, EXP PMID:2207176; located in, EXP PMID:18830584
- P0CC17: located in, IDA PMID:18804547; located in, IDA PMID:21300133
- U5KJC9 (Batroxicidin): located in, ISS
- Q6JK69 (Phospholipase A2 homolog 1): located in, EXP PMID:15225567
- P85420: located in, IDA PMID:20102699
- A0A2H4Z8F4: located in, IDA PMID:30946947

mitochondrial inner membrane (cellular component, GO:0005743)
- MT-CYB (Cytochrome b): located in, ISS
